DecRVKRcmk
Homo sapiens, Probes & Drugs

Targets (7):
- PCSK2 (proprotein convertase subtilisin/kexin type 2): cellular pActivity 9.44
- PCSK1 (proprotein convertase subtilisin/kexin type 1): cellular pActivity 8.7
- PCSK7 (proprotein convertase subtilisin/kexin type 7): cellular pActivity 9.92
- TMPRSS13 (transmembrane serine protease 13): inhibitor; covalent
- PCSK5 (proprotein convertase subtilisin/kexin type 5): cellular pActivity 9.92
- FURIN (furin, paired basic amino acid cleaving enzyme): inhibitor; covalent; cellular pActivity 9.0
- PCSK6 (proprotein convertase subtilisin/kexin type 6): cellular pActivity 8.44
